Phenotype: abnormal calcium ion homeostasis
Species: Rattus norvegicus
Database: Rat Genome Database, Mammalian Phenotype annotations
Description: anomaly in the processes involved in the maintenance of an internal equilibrium of calcium ions within the body or between a cell and its external environment
Identifier: MP:0004231
Parent terms: is a abnormal ion homeostasis
Child terms with annotated genes: abnormal calcium level (6)

Genes whose perturbation gives this phenotype (1):
- Lepr (leptin receptor): PMID:16772326

Further genes annotated to more specific terms (6):
- Csf1r (colony stimulating factor 1 receptor)
- Ctns (cystinosin, lysosomal cystine transporter)
- Cyp27b1 (cytochrome P450, family 27, subfamily b, polypeptide 1)
- Gla (galactosidase, alpha)
- Myh7b (myosin heavy chain 7B)
- Vdr (vitamin D receptor)
